Organism: Homo sapiens
Source: GenCC gene-disease validity submissions

Genes (1):
- COL17A1 (collagen type XVII alpha 1 chain): definitive (autosomal recessive, Ambry Genetics); definitive (autosomal recessive, G2P) PMID:7550320 PMID:30761300

Disease: epidermolysis bullosa, junctional 4, intermediate
Identifier: MONDO:0030750
